Organism: Homo sapiens
Source: Harmonizome dataset HuBMAP ASCT+B Augmented with RNA-seq Coexpression
Set type: cell type
Association: gene-cell type associations from curated genetic association studies
Measurement: association by various assays and literature curation

Genes (8):
- COL16A1 (collagen type XVI alpha 1 chain)
- SMN1 (survival of motor neuron 1, telomeric)
- SULF1 (sulfatase 1)
- COL5A1 (collagen type V alpha 1 chain)
- ACTA2 (actin alpha 2, smooth muscle)
- COL1A1 (collagen type I alpha 1 chain)
- COL4A1 (collagen type IV alpha 1 chain)
- TAGLN (transgelin)

Gene set: Kidney_CT1_Myofibroblast
